Organism: Homo sapiens
Source: miEAA, NPInter mature

microRNAs (47):
- hsa-miR-1207-3p
- hsa-miR-124-3p
- hsa-miR-1301-3p
- hsa-miR-137-3p
- hsa-miR-142-3p
- hsa-miR-186-3p
- hsa-miR-18a-3p
- hsa-miR-2114-3p
- hsa-miR-2116-3p
- hsa-miR-218-1-3p
- hsa-miR-22-3p
- hsa-miR-223-3p
- hsa-miR-26b-3p
- hsa-miR-3065-3p
- hsa-miR-31-3p
- hsa-miR-3130-3p
- hsa-miR-3143
- hsa-miR-337-3p
- hsa-miR-340-3p
- hsa-miR-375-3p
- hsa-miR-411-3p
- hsa-miR-4273
- hsa-miR-4279
- hsa-miR-4287
- hsa-miR-4323
- hsa-miR-450a-5p
- hsa-miR-452-3p
- hsa-miR-454-3p
- hsa-miR-495-3p
- hsa-miR-500a-3p
- hsa-miR-505-3p
- hsa-miR-506-3p
- hsa-miR-511-5p
- hsa-miR-525-3p
- hsa-miR-545-3p
- hsa-miR-553
- hsa-miR-558
- hsa-miR-568
- hsa-miR-573
- hsa-miR-592
- hsa-miR-597-5p
- hsa-miR-630
- hsa-miR-642a-5p
- hsa-miR-670-3p
- hsa-miR-671-3p
- hsa-miR-877-3p
- hsa-miR-936

microRNA set: NCK2
